Organism: Homo sapiens
Source: ChEA3 tissue library, retina
Content: genes co-expressed with the factor in samples of this tissue

Co-expressed genes (300):
TADA1, ZSCAN12, FBXO45, TMEM170B, WDCP, RASA4CP, FASTKD1, USPL1, PTBP2, MSH2, PLCL2, CELSR3, NUP133, PDIK1L, CEP295, SECISBP2, DHX9, CEP15, FAM184A, ZNF197, MACROH2A1, STXBP5L, PCDHA3, GNG4, RBBP4,
NVL, PARP1, MATR3, SMIM13, ELOVL2, DNMT3A, IQCB1, SPAST, SETDB1, ZBTB18, SMARCA5, CCNT2, TMEM151B, KPNA1, MARK1, INSM2, PEX1, KCNS2, RIIAD1, ZSCAN9, ZNF184, GDAP1, ZNF138, LCOR, PRKRA,
STRBP, MACO1, CNTRL, PCDHA1, THUMPD2, ZMYM2, ZSWIM5, ZNF22, HEATR5B, DGKD, KLHL23, CASD1, NDUFAF7, RXRG, GPHN, RBM8A, ZNF502, LYSMD1, NT5C3A, RNF144A, SRSF12, MAP3K4, AP4B1, NKAPD1, AKT3,
ZKSCAN7, LSM11, PMS1, PGBD1, ZNF678, ZSCAN26, TSTD2, ZNF250, VPS45, TET3, PASK, RIMBP2, ENSA, U2SURP, LARP1B, DNAJC12, PUM2, BRINP1, ZNF512, MIER3, BRSK2, AGO4, WDR48, NUDT3, RAB39A,
MARCHF8, KANSL2, ZC3H10, ABCC8, NSUN6, DMXL2, GRIK3, ZSCAN29, KLHDC8A, ATL2, ZNF518A, RP3-403A15.5, RP11-33B1.1, TRIM24, AC125232.1, THAP9, PRP4K, PCDHA8, PAPOLG, USP49, KDM5B, MAPK8, C2CD5, TDRKH, GLCCI1,
MTF2, RIOK1, TTC32, HSF2, RIPPLY2, ARMC8, GPRIN3, KIAA1586, BCLAF1, KIDINS220, FANCL, N4BP2, KMT5B, EML1, COCH, SEMA6D, ZNF107, NR2C2, ATP2B1, RANBP2, RASGEF1B, GPRIN1, SEMA6C, TTC13, ZSCAN21,
CAMSAP2, ZNF141, ZNF510, RMND5A, BTAF1, YTHDC1, BEND5, NSD1, SNRNP200, TRIM9, C1QTNF3-AMACR, DICER1, GKAP1, XPO5, CCDC60, CNOT7, CRACD, ELF2, ZNF318, GRIP1, CCDC181, RSF1, TOP2B, ODR4, RP11-213G2.3,
FSD1L, RSBN1, C9orf72, CAND1, WDR35, CASP8AP2, KDM1A, CELF3, MTX3, RLF, MRPL50, REV1, ZNF594, ZNF10, EPB41, MINDY3, FARP2, VWC2L, HLTF, ATL1, MCMDC2, JMY, ANKRD46, CEP97, CCDC112,
MAML3, EPB41L5, ZFP62, PCF11, PCDHA2, KIAA0408, SLC4A8, MLLT10, LONRF1, EPHA10, RBM12B, TTLL7, QRICH1, MMD2, ZMYM4, TSPYL5, CXXC4, NAA16, SHF, TPR, OSGEPL1, HNRNPU, FAN1, MIOS, KCNK3,
POLR2B, CEP85, ACTL6B, SF3B1, NRCAM, KIAA1958, VPS50, RHOBTB1, ZSCAN16, GPBP1, KHDC4, GLT1D1, ATAD2B, KBTBD6, CHD1, ZNF195, SUPT7L, MATCAP2, PSPC1, HAUS3, EPC2, ASIC4, SMARCAD1, H3-3A, AKAP7,
ADGRB3, YAE1, RNF2, CCNJ, MSL2, ATXN7L3B, CDKAL1, CEP290, ZBTB26, ZNF451, USP1, DOP1A, COP1, ZSCAN12P1, SLC35B4, GUCY1A2, PRPF3, MIA3, PBRM1, PPIEL, CLHC1, PPP4R3B, SRPK2, PPP4R3A, ACVR2A,
EIF4A2, TCERG1, ZNF638, IPO9, AFTPH, ARL5B, NFXL1, RCOR3, ZNF589, CREB3L4, DACH1, XRCC5, ZBED8, ZFP30, MRPS25, ROBO2, BDP1, FBXO11, DCLK1, RP4-777O23.3, LHX4, AASDH, STOX2, PTCD3, CEP85L

Transcription factor: POGK (pogo transposable element derived with KRAB domain)
